microRNA set: GO0018206 peptidyl methionine modification
Species: Homo sapiens
Database: miEAA, miRWalk GO mature

microRNAs (7):
hsa-let-7c-5p, hsa-miR-124-3p, hsa-miR-155-5p, hsa-miR-16-5p, hsa-miR-181a-5p, hsa-miR-24-3p, hsa-miR-34a-5p
